ETV3 (ETS variant transcription factor 3)
Homo sapiens, ChEA3, GTEx co-expression library

Content: the 300 genes whose expression follows the factor's most closely across GTEx samples

Co-expressed genes (300):
DSC3, TUFT1, TINCR, PKP1, ZNF750, PERP, GJB3, DEGS1, ADGRF4, NIPAL4, POU2F3, POF1B, ABCA12, KLC3, BICD2, KRT80, TP63, COL17A1, DSP, TFAP2A, CTNNBIP1, TLCD3A, ADGRF2P, SERPINB5, DSC1,
DSG1, SACK1B, NECTIN4, DMKN, IL20RB, SDR9C7, SBSN, GATA3, KRT10, TMEM45A, TGM5, TRIM29, PLA2G4F, CERS3, WFDC5, AADACL2, KLF4, RDH12, CLDN1, LIPM, CLEC2A, FOXN1, SDR42E1, KRT1, BNIPL,
RNF227, ACER1, SACK1C, HS3ST6, BPIFC, SERPINB7, IFFO2, PARD6G, JUP, SERPINA12, KCNK7, KRTDAP, LY6G6C, IRF6, THEM5, LGALSL, SACK1G, LINC00640, TRIM35, GJB4, EFNA3, ALOXE3, TET3, CASP14, EXPH5,
ANKRD35, GAN, ALOX12B, CAPNS2, SLC39A2, TMPRSS13, NKPD1, KLK7, SLC10A6, PPP1R13L, SPPL3, ACVR2A, RNF39, PLA2G4E, LAMB4, LIPK, IL36R, SERPINB8, RORA, TFAP2C, DLX5, LGALS7, RAPGEFL1, EPHX3, CENPP,
AHNAK2, HOPX, GJB5, IL20RA, PSAPL1, KLK5, PGLYRP3, TNS4, UNC93A, DLX3, CARD14, EDDM13, LYPD6B, LYPD5, IPPK, RALBP1, CYP4F22, LINC02247, KLRF2, KLF5, BLMH, KLF3, IL36RN, MYCL, CDHR1,
XKRX, HOXC13-AS, GPR87, KPLCE, FBXO28, VAV3, CD1A, CDSN, SPTLC3, CWH43, ELOVL4, PKP3, IDE, GSDMA, SDC1, KPRP, REEP4, LRP4-AS1, ZNF57, EFNA4, DAPL1, KRT14, CASZ1, NIPAL1, ATP6V1C2,
GLTP, FLG, ALDH3B2, KRT77, FLG2, IL37, CD207, STK24, LINC01805, CAMSAP3, RARG, EPHB3, ASPRV1, FAM110A, SPTSSB, ARHGEF5, PNPLA1, GAL3ST4, MLIP-IT1, IGFL3, HR, PGLYRP4, LORICRIN, DEGS2, SP6,
RDH13, EGFR, RAB38, ACAD9, TNFRSF19, C3orf52, ATP7A, IL36B, NLRP10, WNT3, LYPD3, ACVR1B, KLK11, SERPINB12, PLEKHN1, EVPL, SLC46A2, HNRNPA1P33, KRT23, SDR16C5, TMEM254, LCE2B, WNT16, LINC01254, GRHL2,
PLA2G4E-AS1, IGFL2, WNT7B, MLANA, TMEM154, CALML5, IL18, LTB4R2, RPS6KB2, CDCA4, SLC35F2, PHLDB3, IL17RE, STARD5, LAD1, LINC01550, LONRF1, ABHD12B, EEF2K, SIK1, ELL3, BARD1, OVCH2, CDX4, PTPN13,
SLC61A1, SYT8, TYR, GRHL1, SMAD5-AS1, CCDC120, XG, INKA1, UGT3A2, OVOL1-AS1, ZBTB7B, CARD18, TRPM1, PLA2G3, LINC02560, TMEM79, ARHGEF19, LCE1C, OTULIN, CPA4, AMMECR1, VANGL2, WNT4, LCE1A, COL7A1,
PLA2G2F, RHOV, ESRP1, SULT2B1, METRNL, LRIT2, LCE1B, KLK8, DNMBP, DCT, NCCRP1, ZNF440, XCR1, SLURP1, INAVA, PPP1R14C, CCL27, TMEM86A, NECTIN1, IRX3, ACBD3-AS1, MGME1, IRX4, TUT7, OR5P2,
LCE5A, MPZL3, LINC02570, OR5P3, GSDMC, SGPL1, ZNF385A, LCE2C, C6orf15, ZNF273, ZDHHC5, CD44, CLTB, IL38, RCC2, CYP27C1, KLF8, LINC00681, CDC42BPG, CBLC, LTB4R, KRT2, SLC12A9-AS1, SCEL, AJUBA
